Utf1 (undifferentiated embryonic cell transcription factor 1)
Mus musculus, TFLink, small-scale evidence

Targets (2):
- Tcf7l1 (transcription factor 7 like 1 (T cell specific, HMG box)): inferred by curator [TRRUST]; PMID 9524124, 29087512
- Tcf3 (transcription factor 3): chromatin immunoprecipitation assay, inferred by curator [GTRD, TRRUST]; PMID 9524124, 29087512, 27924024
